Centronuclear myopathy
Homo sapiens, DisGeNET, curated associations

UMLS: C0175709
Class: Disease or Syndrome

Associated genes (13):
- DNM2 (dynamin 2): score 0.90; CTD, GENOMICS_ENGLAND; 2 papers
- MTM1 (myotubularin 1): score 0.70; CTD; 1 papers
- MTMR14 (myotubularin related protein 14): score 0.53; CTD, GENOMICS_ENGLAND; 1 papers
- CCDC78 (coiled-coil domain containing 78): score 0.50; CLINGEN, CTD; 2 papers
- BIN1 (bridging integrator 1): score 0.40; CTD; 1 papers
- RYR1 (ryanodine receptor 1): score 0.39; CTD; 1 papers
- ACTA1 (actin alpha 1, skeletal muscle): score 0.30; CTD; 0 papers
- MYH7 (myosin heavy chain 7): score 0.30; CTD; 0 papers
- STIM1 (stromal interaction molecule 1): score 0.30; CTD; 0 papers
- TPM2 (tropomyosin 2): score 0.30; CTD; 0 papers
- TPM3 (tropomyosin 3): score 0.30; CTD; 0 papers
- SELENON (selenoprotein N): score 0.30; CTD; 0 papers
- ORAI1 (ORAI calcium release-activated calcium modulator 1): score 0.30; CTD; 0 papers
